GO term: salivary gland development
Species: Drosophila melanogaster
Database: Gene Ontology annotations
Description: The process whose specific outcome is the progression of the salivary gland over time, from its formation to the mature structure. Salivary glands include any of the saliva-secreting exocrine glands of the oral cavity.
Identifier: GO:0007431
Parent terms: is a gland development; part of exocrine system development
Child terms with annotated genes: salivary gland boundary specification (11); salivary gland morphogenesis (71)
Aspect: biological process
Evidence codes: IDA direct assay; IEA electronic annotation; IEP expression pattern; IMP mutant phenotype; NAS non-traceable author statement; TAS traceable author statement

Genes annotated directly (22):
- CrebA (Cyclic-AMP response element binding protein A): involved in, TAS PMID:12742168; IMP PMID:9006079
- dmt (dalmatian): involved in, IMP PMID:20503358
- Egfr (Epidermal growth factor receptor): involved in, IMP PMID:9927461
- fkh (fork head): involved in, IMP PMID:15901661; IMP PMID:21698206
- garz (gartenzwerg): involved in, IDA PMID:21686256
- gt (giant): involved in, TAS PMID:11598957
- hb (hunchback): involved in, TAS PMID:11598957
- hkb (huckebein): involved in, TAS PMID:12593813
- htl (heartless): involved in, TAS PMID:12742168
- HUWE1 (HECT, UBA and WWE domain containing E3 ubiquitin protein ligase 1): involved in, IMP PMID:30261639
- if (inflated): involved in, TAS PMID:12742168
- kug (kugelei): involved in, IMP PMID:15047711; IEA
- lncRNA:CR43356 (long non-coding RNA:CR43356): involved in, IMP PMID:39514671
- mew (multiple edematous wings): involved in, TAS PMID:12742168
- mys (myospheroid): involved in, IMP PMID:9409675
- retn (retained): involved in, NAS PMID:12742168
- rib (ribbon): involved in, TAS PMID:12593813; TAS PMID:12742168
- sage (salivary gland-expressed bHLH): involved in, IMP PMID:23578928
- scb (scab): involved in, IMP PMID:9409675
- shg (shotgun): involved in, IEA
- slv (saliva): involved in, IEP PMID:9739134
- trh (trachealess): involved in, IMP PMID:8557198

Further genes annotated to more specific terms (73):
- AdamTS-A (ADAM metallopeptidase with thrombospondin type 1 motif A)
- betaTub85D (beta-Tubulin at 85D)
- bin (biniou)
- br (broad)
- BthD (BthD selenoprotein)
- Btk (Bruton tyrosine kinase)
- btsz (bitesize)
- caps (capricious)
- chic (chickadee)
- crb (crumbs)
- Csk (C-terminal Src kinase)
- Dark (Death-associated APAF1-related killer)
- deltaCOP (Coat Protein (coatomer) delta)
- dia (diaphanous)
- Dif (Dorsal-related immunity factor)
- dnt (doughnut on 2)
- Drice (Death related ICE-like caspase)
- drl (derailed)
- Drl-2 (Derailed 2)
- Dronc (Death regulator Nedd2-like caspase)
- drosha (drosha)
- dsh (dishevelled)
- egl (egalitarian)
- exd (extradenticle)
- eya (eyes absent)
- eyg (eyegone)
- Fhos (Formin homology 2 domain containing)
- fog (folded gastrulation)
- fra (frazzled)
- fz (frizzled)
- fz2 (frizzled 2)
- gammaCOP (Coat Protein (coatomer) gamma)
- gsb (gooseberry)
- Gyc76C (Guanylyl cyclase at 76C)
- hry (hairy)
- hth (homothorax)
- jeb (jelly belly)
- l(2)gl (lethal (2) giant larvae)
- LanB2 (Laminin B2)
- lolal (lola like)
- Mdh2 (Malate dehydrogenase 2)
- MED24 (Mediator complex subunit 24)
- Mtl (Mig-2-like)
- NetB (Netrin-B)
- pan (pangolin)
- PH4alphaSG1 (prolyl-4-hydroxylase-alpha SG1)
- PH4alphaSG2 (prolyl-4-hydroxylase-alpha SG2)
- Pvf1 (PDGF- and VEGF-related factor 1)
- Pvf2 (PDGF- and VEGF-related factor 2)
- Pvr (PDGF- and VEGF-receptor related)
- Rac1 (Rac1)
- Rac2 (Rac2)
- raw (raw)
- rho (rhomboid)
- Rho1 (Rho1)
- robo1 (roundabout 1)
- robo2 (roundabout 2)
- Scr (Sex combs reduced)
- Ser (Serrate)
- shi (shibire)
- sigmar (salivary glands marred)
- sli (slit)
- Src42A (Src oncogene at 42A)
- Src64B (Src oncogene at 64B)
- srp (serpent)
- Strica (Ser/Thr-rich caspase)
- tin (tinman)
- trn (tartan)
- twi (twist)
- unc-5 (unc-5)
- Wnt4 (Wnt oncogene analog 4)
- Wnt5 (Wnt oncogene analog 5)
- zip (zipper)
